absent thyroid gland isthmus
Mus musculus, Mouse Genome Informatics, Mammalian Phenotype annotations of single-gene genotypes

absence of the narrow median bridge that joins together the lower thirds of the two lateral (right and left) lobes of the thyroid gland

Identifier: MP:0013163
Synonyms: absent isthmus glandulae thyroideae; absent thyroid isthmus; agenesis of isthmus glandulae thyroideae; thyroid gland isthmus agenesis; thyroid isthmus agenesis
Parent terms: is a abnormal thyroid gland isthmus morphology

Genes whose perturbation gives this phenotype (4):
- Col4a2 (collagen, type IV, alpha 2): Col4a2<em1(IMPC)Wtsi>/Col4a2<em1(IMPC)Wtsi>
- Eya1 (EYA transcriptional coactivator and phosphatase 1): Eya1<tm1Rilm>/Eya1<tm1Rilm> PMID:12070080
- Hoxa3 (homeobox A3): Hoxa3<tm1Mrc>/Hoxa3<tm1Mrc> PMID:20498049
- Zmynd11 (zinc finger, MYND domain containing 11): Zmynd11<em1(IMPC)Wtsi>/Zmynd11<em1(IMPC)Wtsi>
